# Clomipramine Metabolism Pathway

Organism: Rattus norvegicus
Source: PathWhiz, Enrichment Map gene sets
Note: members projected from human orthologs

Genes (2):
- Cyp1a2 (cytochrome P450, family 1, subfamily a, polypeptide 2)
- Cyp2d4 (cytochrome P450, family 2, subfamily d, polypeptide 4)

Identifier: PW000615
